Transcription factor: ZNF256 (zinc finger protein 256)
Species: Homo sapiens
Database: ChEA3 tissue library, muscle
Content: genes co-expressed with the factor in samples of this tissue

Co-expressed genes (300):
CSNK2A1 ZNF211 ZNF416 RP11-15H20.8 ZNF550 ZNF304 EAF1 DCP1A ZNF134 PARG ZNRF2P2 GPN1 ZNF614 BEND3 ST7 CTD-2666L21.1 RP11-553K23.2 ZNF322 ZIK1 TMEM139 CENPN ZNF57 CTC-459F4.6 IMPA1 AC092835.2
ZNF137P YTHDF3 SCAMP1 LRRC37A15P SMURF2P1 ZKSCAN2 ZNF649 VMA12 NLK RIOX1 FKBP4 ENPP7P1 MTRF1L ZNF512 OBI1 ANOS2P IFT70B RP11-303G3.6 AC090774.2 FAM187B2P ZNF410 OOSP1 RP11-77K12.5 OVCA2 BEND3P1
AC010547.9 RP11-206L10.8 RP11-27I1.4 CSNK1A1 RP11-113D6.10 KHDRBS2 RP11-453E17.3 RPSAP41 NOL10 RP11-83J16.3 EXO5 OR2C3 TBC1D26 CASP8AP2 CSNK1G1 C16orf46 HNRNPCP2 PAIP2 RP11-119F19.4 PDE4DIPP4 SLC25A1P5 ZNF816 RP11-478C6.2 LA16C-306E5.2 TCL1B
TCP10L TRGV3 ORC3 ZNF267 PDZK1P1 TRIM17 CLDN34 SPTLC1P1 MISFA KCNE2 CALHM6 C11orf97 INTS12 PPP1R2 RP11-403I13.4 STRIP1 AC004381.8 KRTAP5-2 RP11-746M1.2 RP11-848G14.2 TRIM26BP RP11-157L3.6 RP11-407P15.1 PALB2 RP11-343C2.9
CTD-2547E10.6 OVOL1 HCG22 RP11-23J9.7 IMPA1P1 CEACAM20 PSPC1P1 RP4-614O4.11 ENPP7P3 AKAP17BP AGAP7P TMEM247 HSD3B1 NME2P1 AC025263.3 RNY4P13 RP11-50E11.2 IGHE RP11-73B2.6 TEX21P REG3A GIMD1 AC090958.5 RP11-262H14.11 RP11-343C2.7
MS4A15 ZNF613 OR4A40P GLUD2 UOX CTD-2313N18.7 SFTA2 GS1-600G8.4 PSPC1 MRPL35P3 RNASE2 CWC15 RP5-937E21.8 AC007389.1 CTC-479C5.6 BMS1 TMED6 RP11-1223D19.2 XX-FW81066F1.2 HSFY2 ACMSD ALPI TDH ANKRD62P1 SIGLEC22P
SPOPL ELOA ALG10 CPLX3 LMAN1L RNF2P1 SULT1A2 RP11-505K9.4 GLUD1P6 PARP4P3 RP3-465N24.5 RP1-37E16.12 AC213203.1 RP11-741G21.1 PGBD4P3 FAM25BP ZNF608 C3orf85 PFN1P3 CTD-2285G11.1 RP11-346J10.2 ERVMER34-1 ANTXRLP1 PPP1R2P1 SYNJ2BP-COX16
RP11-131M6.1 RP11-795F19.5 NUPR2 SPINK7 AC005779.2 PRSS51 SAA2-SAA4 CCDC196 GS1-114I9.3 SMIM2 RP11-844P9.2 RP11-586K12.13 ZNF627 CHST4 ZNF607 GLUD1P3 RNASE7 UBE2Q2P6 OR5H5P PRIM2 RP11-763B22.3 MUC22 RP11-55J15.2 PKD1L3 RAB40AL
RP11-1221G12.2 ENPP7P4 CCNJ RP11-145E5.5 DEFB109B RBM27 ATXN3L PPP1R2P2 RP11-697N18.3 RP11-204M4.2 SIGLEC6 RP11-84A14.6 RNF186 ZBTB45P1 CTC-250P20.2 SNX18P26 RP11-433C9.3 RP11-192N10.2 RP11-15B24.3 C3orf86P RP11-508N22.9 REP15 RP11-369J21.13 RP11-213G2.1 CLEC20A
CYP4A26P WHR1B MIPEPP3 FAM25A PRSS2 CDC14A CCDC33 CYP4F2 SNX18P2 RP11-322N21.2 ZBTB32 RP11-885B4.2 RP11-403P17.5 RNASE3 CSPG4P5 RP11-141C7.5 DEFB109A XXBAC-BPG32J3.20 OR7E101P DEFB109D ZNF718 ATE1OSP ULK4P3 MOXD2P AC131097.4
RP11-1223D19.1 MT1X OR5BT1P RP11-104G3.2 OR5BK1P RP11-113K21.3 VPS11 RP11-96L14.7 AC144568.4 RP11-274B21.13 GFER IFT70A GJB4 CCL27 SLX1B RP11-551L14.8 RP11-440I14.4 BP-2171C21.2 SLC6A21P PGA5 RP11-335G20.7 RP11-474N8.9 OR6E1P HMGN2P27 KLRA1P
HCG27 RP11-119D9.4 AC003958.1 KRT41P HLA-DRB6 LINC00431 ACOT6 POLR2B CHRM1 DEFB131A RP11-81A22.5 CDKN2AIP RP11-746M1.8 MATN1 AP002884.2 RP11-392E22.5 RP11-382B18.5 ALPP RP11-475I24.9 MGAM2 TRGV4 RP11-69H7.2 AC243587.1 HMGN2P5 RP11-402G3.5
